Organism: Homo sapiens
Source: Enrichr library GO Biological Process 2026
Set type: genes annotated to a Gene Ontology biological process
Resource: http://www.geneontology.org/

Genes (30):
LPIN3, FAH, AGXT2, PLA2G15, ACOT8, LDHB, PPARD, ECI2, ACAD10, AGXT, HAO1, LDHC, NUDT19, LPIN2, HOGA1, ACOX1, CYP26B1, FAAH, CYP26A1, LPIN1, CYP2W1, LDHAL6B, LDHA, ACOT7, ACAA1,
LDHD, ACBD5, ACAD11, CYP26C1, LDHAL6A

Gene set: Monocarboxylic Acid Catabolic Process (GO:0072329)
